# chemical compound excretion: increased (succinic acid)

Organism: Saccharomyces cerevisiae S288C
Source: Saccharomyces Genome Database phenotype annotations

Genes whose perturbation gives this phenotype (5):
- SDH1 (succinate dehydrogenase flavoprotein subunit SDH1): null, classical genetics PMID:34584120
- MDH1 (malate dehydrogenase MDH1): null, classical genetics PMID:34584120
- ACO1 (aconitate hydratase ACO1): null, classical genetics PMID:34584120
- SDH4 (succinate dehydrogenase membrane anchor subunit SDH4): null, classical genetics PMID:34584120
- FUM1 (fumarase FUM1): null, classical genetics PMID:34584120

Parent terms: is a chemical compound excretion: increased
